tRNA pseudouridine(55) synthase activity
Escherichia coli K-12, Gene Ontology annotations

Catalysis of the reaction: uridine(55) in tRNA = pseudouridine(55) in tRNA.

Identifier: GO:0160148
Parent terms: is a tRNA pseudouridine synthase activity
Aspect: molecular function
Evidence codes: EXP inferred from experiment; IEA electronic annotation

Genes annotated directly (1):
- truB (tRNA pseudouridine(55) synthase): enables, EXP PMID:7489483; IEA
